double-strand break repair via break-induced replication
Xenopus laevis, Gene Ontology annotations

The error-free repair of a double-strand break in DNA in which the centromere-proximal end of a broken chromosome searches for a homologous region in an intact chromosome. DNA synthesis initiates from the 3' end of the invading DNA strand, using the intact chromosome as the template, and progresses to the end of the chromosome.

Identifier: GO:0000727
Parent terms: is a double-strand break repair via homologous recombination
Aspect: biological process
Evidence codes: IEA electronic annotation

Genes annotated directly (1):
- mus81.L (MUS81 structure-specific endonuclease subunit L homeolog): acts upstream of or within, IEA
